Organism: Homo sapiens
Source: Rat Genome Database disease ontology annotations
Evidence codes: IAGP association of genotype and phenotype

Genes annotated directly (1):
- SLC13A1 (solute carrier family 13 member 1): IAGP from ClinVar; IAGP from OMIM

Disease: hyposulfatemia with skeletal dysplasia
An inherited metabolic disorder characterized by reduced plasma sulfate levels, increased urinary sulfate excretion, and skeletal dysplasia, including proportionate short stature, epiphyseal abnormalities and metaphyseal flaring, and vertebral irregularities with kyphosis, lordosis, or scoliosis that has material basis in homozygous or compound heterozygous mutation in the SLC13A gene on chromosome 7q31.
Identifier: DOID:0070795
Synonyms: HSSD
Parent terms: is a autosomal recessive disease; is a spondyloepimetaphyseal dysplasia; is a inherited metabolic disorder
